microRNA set: CCDC88B
Species: Homo sapiens
Database: miEAA, miRTarBase mature

microRNAs (1):
hsa-miR-375-3p
